Organism: Macaca mulatta
Source: Gene Ontology annotations
Aspect: molecular function
Evidence codes: IBA biological aspect of ancestor; IEA electronic annotation

Genes annotated directly (6):
- FABP2: enables, IBA; IEA
- FABP3: enables, IBA; IEA
- FABP4: enables, IEA
- FABP9: enables, IBA
- PRR7 (proline rich 7, synaptic): enables, IEA
- UCP1 (uncoupling protein 1): enables, IEA

Further genes annotated to more specific terms (6):
- SCP2 (sterol carrier protein 2)
- ALOX5AP (arachidonate 5-lipoxygenase activating protein)
- PPARD (peroxisome proliferator activated receptor delta)
- GPR31 (G protein-coupled receptor 31)
- OXER1 (oxoeicosanoid receptor 1)
- TMEM175 (transmembrane protein 175)

GO term: long-chain fatty acid binding
Binding to a long-chain fatty acid. A long-chain fatty acid has an aliphatic tail containing 13 to 22 carbons.
Identifier: GO:0036041
Synonyms: long chain fatty acid binding
Parent terms: is a fatty acid binding
Child terms with annotated genes: icosatetraenoic acid binding (3); 5-oxo-6E,8Z,11Z,14Z-icosatetraenoic acid binding (1); 5-hydroxy-6E,8Z,11Z,14Z-icosatetraenoic acid binding (1); 5(S)-hydroxyperoxy-6E,8Z,11Z,14Z-icosatetraenoic acid binding (1); oleic acid binding (2); linoleic acid binding (1)
